microRNA set: Schwann cell differentiation
Species: Mus musculus
Database: miEAA, miRPathDB GO Biological process mature

microRNAs (1):
mmu-miR-1949
